Abnormal ocular motility
Homo sapiens, Enrichr library DisGeNET

Set type: genes associated with a disease
Resource: https://www.disgenet.org

Genes (23):
GCH1, ZNHIT3, SLC52A3, SLC18A2, ALDH5A1, PDHX, PSAP, SNAP29, KIF1A, ALS2, HOXA1, TCTN3, PNPO, PPP2R2B, HTT, KIAA0586, KCNJ6, RS1, MASP1, WDR45, SLC52A2, PDHA1, EFHC1
